Gene list: regulation of ERK1 and ERK2 cascade
Species: Homo sapiens
Database: Harmonizome dataset GO Biological Process Annotations 2023
Description: Any process that modulates the frequency, rate or extent of signal transduction mediated by the ERK1 and ERK2 cascade. (Gene Ontology, GO_0070372)
Link: http://amigo.geneontology.org/amigo/term/GO_0070372
Set type: biological process
Association: gene-biological process associations from curated gene annotations
Measurement: association by literature curation

Genes (245):
SERPINF2 OR2AT4 SMAD4 EPHB2 TEK CCL2 FLT4 FGFR2 NTRK2 PIN1 RRAS BMPER GATA4 IGF1 SPRED2 SYNJ2BP LGALS9 CCL8 CCL24 DLG1 NECAB2 HMGB1 ERBB2 ADRA1D NPNT
SPRY3 LYN PDE8A CD4 GBP1 ARRB2 DUSP4 P2RY6 DUSP6 PRKCZ NDRG4 TIMP3 SPRED1 FGA FBXW7 SPRED3 PDGFB HTR2C APELA NEK10 SPRY2 IL1B IL26 MAPK3 PTK2B
CCL21 SEMA7A PTPN6 CXCL17 PYCARD CNKSR3 PRKD2 GCNT2 GPR55 CCL15 CCL18 AGER GSTP1 ACKR3 FGFR4 ABCA7 SHC1 CCL11 ROR2 PDGFRA CCL3 NODAL NOTCH1 FGF21 CSF1R
MARCO NTRK1 FLCN ERBB4 GPR183 HAND2 TREM2 TIRAP SIRPA FGF19 CCL14 FBLN1 CCR1 PTPN11 CCL7 SCIMP EPHA2 TGFBR3 S100A7 CD74 CARD9 C5AR1 FERMT2 TIPE3 CIB1
SACK1D PLA2G2A ARHGEF5 AMH RAP1A WNK2 BRAF MUSK DSTYK HTR2B FGF4 DUSP29 MAP2K1 MAP3K12 TNF PHB2 PTPRR HLA-DRB1 PHB1 RAMP3 ADIPOQ SEMA6A NHERF1 YWHAZ GAREM1
APOE CCN2 PKHD1 APP KDR XCL1 GPNMB CX3CL1 CCL17 CRKL TRAF7 RASGRP1 DUSP26 PDGFD CCL16 P2RY1 SLC30A10 SLAMF1 MAP2K7 TLR4 FGF1 CCL5 MISO1 NTRK3 FFAR4
F2R PDGFC BMP2 PDGFRB ALKAL1 CD44 CCL4L1 MFAP3 ROR1 ALOX15 RAPGEF2 LMO3 HRAS PTPN22 SPRY1 FPR2 PDGFA DDR2 PRKCA CALCR CHRNA7 CCL13 THPO MTURN STYX
DAB2IP PTPN1 CCNA2 EMILIN1 FGF10 PTEN MT3 RGS14 FGB EPHA4 ALKAL2 XCL2 CCL4 FGG CEACAM1 FSHR NOTCH2 GAS6 ARRB1 GPER1 APIP HTR2A PSCA SYT14P1 NELL1
CCL19 EPHB1 CCL25 FGFR3 ZDHHC17 NOD2 ICAM1 FGF2 CCL23 CCL20 CD36 DENND2B DDR1 DDT PRXL2C RPS6KA6 PLA2G5 MFHAS1 PTPRC CCL22 NRG1 DUSP3 ADCYAP1 FN1 EGFR
OPRM1 CCR7 SYK ITGB1BP1 EPHA7 TNIP1 ARHGAP8 PTPN2 EZR CHI3L1 DUSP10 CCL26 CCL3L1 TGFB1 ANGPT1 F2RL1 RANBP9 ROS1 GLIPR2 CCL1
